# PMC3605280-pgen.1003368.s012.xlsx-Sheet1-Suppl Table 4 Common Genes Up-Regulated Z-ratio - 2 50 Upon Knockdown Of MALAT1 With Both Antisense Oligo 1 AS1 Or Antisense Oligo 2 AS2 In WI38 Cells

Organism: Homo sapiens
Source: Enrichr library Rummagene signatures
Set type: gene sets mined from supplementary tables of open-access papers
Resource: https://rummagene.com/

Labelled up (311):
THOC6, FAM193A, DDIT3, FLYWCH1, NAT9, SLC25A52, MMP3, TUBGCP6, HEY1, ABRAXAS1, JHY, BTN2A1, KDSR, GRM2, NUAK1, ZNF23, CCNB1IP1, PLA2G4B, PLEKHM1, CDKN1A, ZZEF1, CEBPB, HSD17B2, RRAGC, KLHL21,
LIME1, GSTO2, ZC3H12C, RIOK3, ANKRD10, RAB30, GABARAPL1, WASH4P, DIABLO, CYSRT1, CELSR3, BCL2L1, CES2, GADD45B, SMOX, ZDHHC11, PSG4, UAP1L1, MC1R, PIDD1, PSG9, IFIT3, RIPK2, ETNK1, KCNH6,
METTL21A, RNF217, AKR1B15, KLHL36, TRIM33, ITPRIP, PSG8, MMP1, ATG101, BNIPL, CEACAM7, PTCD1, NPC1, HMOX1, BTN2A2, FAM167A, AVL9, ADARB1, FOXD4L6, DAGLB, SLC3A2, HSPBAP1, NT5C3A, PSG3, IL20RB,
PRELID3A, GPR176, INPPL1, DCUN1D2, RAB3IL1, HS1BP3, IL4R, FAM180A, UPP1, EVC, MEF2D, MIGA1, ZFAND2A, PSG7, YJU2B, LPCAT2, TIPARP, RDH10, LRRC37A2, RHBDD2, LY96, WASH6P, BLTP3B, WASH2P, FOLR2,
OVGP1, IER3, IL11, MAPK8IP3, MICAL2, FOLR3, RND3, KHDC4, CKMT2, VCPKMT, PSMD12, TMEM236, TMBIM1, RAB29, WHAMM, GPN2, CRCP, WASH3P, VASN, CATSPER2, BAMBI, ALG5, SLC6A15, PLD6, LETMD1,
IQCN, ZNF652, ASGR1, FOXD4L3, SAT2, INPP4B, KCNF1, ZDHHC11B, VSIR, PSG6, EIF4A2, PRKAB1, FNBP4, SC5D, CDK5R1, FAM53A, RAB9A, ZFYVE26, PHLDA3, GPNMB, APOA1, HSCB, SLC7A11, ISG20, ABHD12,
CDKN2AIP, CD79A, FOXD4L5, MCMDC2, SNAPC4, FOXD4L4, RNASET2, PPP3CC, ASB1, SPHK1, CRISPLD2, LRRC37A, TSC1, USP36, SLC16A6, PFKFB4, LIMS1, SIRT7, IFRD1, PTBP2, SESN2, LRCH4, ERP29, RIPOR3, TMEM87A,
STC2, FOXD4, GDF15, TYSND1, AKR1B10, PTGR2, SETDB2, PSG1, NUPR1, CLCN6, LCAT, LRRC37A3, MKKS, MBP, RNF103, SLC7A5, THUMPD2, SLC25A19, ZNF880, INO80, CEACAM1, PHC3, LRRC37B, DDX39A, IKBKB,
CHRNA10, CFAP74, STOM, GSTO1, IL13RA2, INIP, TMEM156, AEN, IFIT2, HSPB8, TRMU, LEMD2, TRIB3, SLC49A4, ABCG1, PNPLA7, ATP6V0B, BTN2A3P, OGFRL1, CHST3, DDX51, FAM131A, GABARAPL3, SLC25A34, PNPT1,
TBC1D2B, ATF4, PGS1, POFUT2, CEACAM6, ANTXR1, MAPK13, NFKBIZ, SUSD2, GADD45A, ESPNL, AHR, WDR81, CD68, COX19, MLPH, MIEF1, IRS2, STX3, OSGIN1, SLC25A51, FBXO31, TMEM79, CLDN15, UTP25,
TP53INP1, CRADD, PPP1R15A, XTBD1, PMAIP1, PDRG1, CREBRF, PLEKHF1, OSER1, DNAJB6, ARL16, EID2B, RARA, SQSTM1, SLC35E1, RNF149, ZCCHC8, TGIF1, IL18, BANP, RASSF1, ZC3H12A, TMEM38B, ZNF143, PITHD1,
ADAP2, FBXO32, SEC61A2, MOSPD1, ANKRD1, NEK6, WASHC1, CCDC93, CEACAM5, TCF21, ZP3, PCNX1, VAMP4, N4BP2L2, PRDM4, JMJD7-PLA2G4B, SGIP1, TFPI2, MACO1, VWCE, AMHR2, HPS1, NAA16, MCEE, CARD9,
DEDD2, SERPINB2, ABHD4, ADAMTSL4, STX1A, AVIL, DENND3, ZNF274, FAM13B, MAFF, FOXD4L1

Study: PMC3605280
